Organism: Homo sapiens
Source: miEAA, TAM Function precursor

microRNAs (4):
hsa-mir-34c hsa-mir-140 hsa-mir-375 hsa-mir-21

microRNA set: Cleavage Stage Development
